Mesenchymal cell, Heart
Mus musculus, CellMarker 2.0

Cell Ontology: CL:0008019
Papers: CoBATCH for High-Throughput Single-Cell Epigenomic Profiling. Molecular cell 2019 (PMID 31471188) | Novel technique for the simultaneous isolation of cardiac fibroblasts and epicardial stromal cells from the infarcted murine heart. Cardiovascular research 2019 (PMID 31504244) | Single cell sequencing reveals endothelial plasticity with transient mesenchymal activation after myocardial infarction. Nature communications 2021 (PMID 33514719)
Tissue: Heart
Condition: normal

Marker genes (7):
- Cd44 (CD44 antigen): review (PMID 31504244)
- Col1a1 (collagen, type I, alpha 1): experiment (PMID 31471188, 33514719)
- Col3a1 (collagen, type III, alpha 1): experiment (PMID 33514719)
- Eng (endoglin): reported as CD105; review (PMID 31504244)
- Fn1 (fibronectin 1): experiment (PMID 33514719)
- Serpine1 (serine (or cysteine) peptidase inhibitor, clade E, member 1): experiment (PMID 33514719)
- Thy1 (thymus cell antigen 1, theta): review (PMID 31504244)
